Organism: Homo sapiens
Source: Enrichr library Jensen DISEASES
Set type: genes associated with a disease
Resource: http://diseases.jensenlab.org/

Genes (24):
- TMEM67 (transmembrane protein 67)
- ANKS3 (ankyrin repeat and sterile alpha motif domain containing 3)
- IQCB1 (IQ motif containing B1)
- NEK8 (NIMA related kinase 8)
- ARL13B (ARF like GTPase 13B)
- PRKD3 (protein kinase D3)
- TTC21B (tetratricopeptide repeat domain 21B)
- ANKS6 (ankyrin repeat and sterile alpha motif domain containing 6)
- TEKT1 (tektin 1)
- GLIS2 (GLIS family zinc finger 2)
- NEK9 (NIMA related kinase 9)
- IZUMO2 (IZUMO family member 2)
- CEP290 (centrosomal protein 290)
- CC2D2A (coiled-coil and C2 domain containing 2A)
- NPHP1 (nephrocystin 1)
- AHI1 (Abelson helper integration site 1)
- NXPH4 (neurexophilin 4)
- TMEM218 (transmembrane protein 218)
- NPHP4 (nephrocystin 4)
- TTLL10 (tubulin tyrosine ligase like 10)
- CYS1 (cystin 1)
- OFD1 (OFD1 centriole and centriolar satellite protein)
- KIF3A (kinesin family member 3A)
- IFT88 (intraflagellar transport 88)

Gene list: Cystic kidney disease
